microRNA set: Ccnb1
Species: Mus musculus
Database: miEAA, miRTarBase mature

microRNAs (1):
- mmu-miR-199a-5p
